Organism: Mus musculus (genes given as human orthologs)
Source: Harmonizome dataset MPO Gene-Phenotype Associations
Set type: phenotype
Association: gene-phenotype associations from phenotyping studies of knockout mice
Measurement: association by various assays depending on phenotype

Genes (235):
AAAS, ABCA1, ABCG5, ACOX1, ACVR2A, ADRM1, AFF1, AFP, AKR1A1, AMBP, ANTXR1, ANTXR2, AP3B1, AR, ARID5B, ARNT, ATF4, ATM, ATP7A, ATXN7, BDNF, BMAL1, BMPR1B, BRCA2, BRWD1,
BSG, BUB1B, CACNA2D2, CAMK2G, CBS, CCDC169-SOHLH2, CCND2, CD9, CDC20, CDC25B, CDK2, CDK4, CDKN1B, CDKN1C, CEBPB, CEP290, CFTR, CGA, CKS2, CLPP, CPEB1, CRTC1, CYP11B2, CYP19A1, CYP27B1,
DACT1, DAZ2, DDR2, DHCR24, DICER1, DLGAP5, DMC1, DNMT1, DNMT3L, DPPA3, EDA, EGR1, ELOVL5, EPHA1, ESR1, ESR2, ETV5, EWSR1, EXO1, EYA1, FADS2, FANCC, FANCL, FETUB, FGA,
FGG, FIGLA, FKBP4, FOXL2, FOXN1, FOXO3, FSHB, FSHR, FZD1, FZD4, GATM, GDF9, GGT1, GHR, GJA1, GJA4, GNRHR, HERC2, HFM1, HK1, HMGA2, HORMAD1, HOXA10, HOXA11, HOXA13,
HR, HSF1, IGF2R, IL11RA, IL6ST, INHA, INHBA, INSL3, INSL5, IRS2, JAG2, KDM1B, KIF19, KISS1, KISS1R, KIT, KITLG, KMT2C, KPNA6, KRT8, LATS1, LBR, LEP, LEPR, LFNG,
LHB, LHCGR, LHFPL2, LHX3, LHX9, LIF, LMX1A, LPIN1, MAD2L2, MARF1, MCM8, MCM9, MCPH1, MEI1, MEIOB, MIR9-3, MITF, MLH1, MLH3, MOS, MPZ, MSH4, MSH5, MTA2, NANOS3,
NBN, NCOA6, NDC1, NLRP5, NOBOX, NPC1, NPR2, NR5A1, NRIP1, NTF3, OCA2, OOEP, PABPC1L, PADI6, PATZ1, PAX8, PCYT1B, PDE3A, PGR, POR, POSTN, PPP1R13L, PRDM14, PRDM9, PRKRA,
PRL, PRLR, PROP1, PSEN1, PTCH1, PTGS2, PTH2, PTPN6, PTX3, RAD51C, RANBP9, REC8, SAMD4A, SCARB1, SGO2, SGPL1, SH3PXD2B, SHARPIN, SIRT1, SMC1B, SOD1, SPATA22, SPO11, SRC, SRY,
STK36, SUN1, SYCE1, SYCE2, SYCE3, SYCP1, TAF4B, TBPL2, TCF3, TERB1, TEX12, TIAL1, TMPRSS6, TNFAIP6, TP73, TRAF3IP2, TSHR, TTPA, UBB, UBE2A, USP14, VANGL2, VDR, VEGFA, VRK1,
VSX2, WHRN, WNT7A, YBX2, ZAR1, ZEB1, ZFP36L2, ZGLP1, ZP2, ZP3

Set: female infertility
Link: http://www.informatics.jax.org/searches/Phat.cgi?id=MP:0001926
